Disease: CINCA syndrome
Species: Homo sapiens
Database: Alliance of Genome Resources disease annotations
Description: An autoimmune disease characterized by neonatal onset of cutaneous symptoms, chronic meningitis, and joint manifestations with recurrent fever and inflammation that has material basis in heterozygous mutation in the NLRP3 gene on chromosome 1q.
Identifier: DOID:0090029
Synonyms: CAPS3; chronic infantile neurological cutaneous and articular syndrome; chronic infantile neurological cutaneous articular syndrome; chronic infantile neurologic cutaneous and articular syndrome; chronic neurologic cutaneous and articular syndrome; CINCA
Parent terms: is a autosomal dominant disease; is a autoimmune disease; is a Cryopyrin-Associated Periodic Syndromes
Evidence codes: IAGP association of genotype and phenotype; IEA electronic annotation

Associated genes (1):
- NLRP3 (NLR family pyrin domain containing 3): implicated via orthology, IEA based on Nlrp3 (Mmu) | implicated, IAGP
